# small GTPase mediated signal transduction (GO:0007264)

Organism: Mus musculus
Source: miEAA, GO Annotations indirect mature

microRNAs (78):
- mmu-let-7b-5p
- mmu-miR-1187
- mmu-miR-1188-5p
- mmu-miR-1192
- mmu-miR-1194
- mmu-miR-1195
- mmu-miR-1199-5p
- mmu-miR-1224-5p
- mmu-miR-124-3p
- mmu-miR-125b-5p
- mmu-miR-129-5p
- mmu-miR-132-3p
- mmu-miR-149-5p
- mmu-miR-155-5p
- mmu-miR-15a-5p
- mmu-miR-17-5p
- mmu-miR-181a-5p
- mmu-miR-186-5p
- mmu-miR-1906
- mmu-miR-1927
- mmu-miR-199a-5p
- mmu-miR-19b-3p
- mmu-miR-1a-3p
- mmu-miR-22-5p
- mmu-miR-24-3p
- mmu-miR-26a-5p
- mmu-miR-297a-5p
- mmu-miR-298-5p
- mmu-miR-301b-3p
- mmu-miR-3065-5p
- mmu-miR-3074-2-3p
- mmu-miR-3076-5p
- mmu-miR-3082-5p
- mmu-miR-3087-3p
- mmu-miR-3089-5p
- mmu-miR-31-5p
- mmu-miR-3102-5p
- mmu-miR-3106-5p
- mmu-miR-323-5p
- mmu-miR-324-3p
- mmu-miR-329-3p
- mmu-miR-340-5p
- mmu-miR-342-3p
- mmu-miR-3470b
- mmu-miR-34a-5p
- mmu-miR-34b-5p
- mmu-miR-34c-5p
- mmu-miR-362-3p
- mmu-miR-362-5p
- mmu-miR-377-3p
- mmu-miR-425-5p
- mmu-miR-449a-5p
- mmu-miR-449b
- mmu-miR-449c-5p
- mmu-miR-466a-5p
- mmu-miR-466e-5p
- mmu-miR-466h-5p
- mmu-miR-466i-3p
- mmu-miR-466j
- mmu-miR-466m-5p
- mmu-miR-466n-5p
- mmu-miR-466p-5p
- mmu-miR-466q
- mmu-miR-494-3p
- mmu-miR-495-3p
- mmu-miR-503-5p
- mmu-miR-5098
- mmu-miR-5101
- mmu-miR-5110
- mmu-miR-541-5p
- mmu-miR-546
- mmu-miR-582-5p
- mmu-miR-667-3p
- mmu-miR-669m-5p
- mmu-miR-709
- mmu-miR-758-3p
- mmu-miR-7b-5p
- mmu-miR-9-5p
